# regulation of vascular permeability

Organism: Mus musculus
Source: Gene Ontology annotations
Aspect: biological process
Evidence codes: IBA biological aspect of ancestor; IEA electronic annotation; IMP mutant phenotype; ISO sequence orthology; ISS sequence or structural similarity

Any process that modulates the extent to which blood vessels can be pervaded by fluid.

Genes annotated directly (14):
- Abr (active BCR-related gene): involved in, IMP PMID:23152932; IEA
- Arpin (actin-related protein 2/3 complex inhibitor): acts upstream of or within, ISS (occurs in endothelial cell) PMID:39298260
- Bcr (BCR activator of RhoGEF and GTPase): involved in, IMP PMID:23152932; IEA
- Cdh5 (cadherin 5): involved in, IEA; ISO
- Gpr4 (G protein-coupled receptor 4): involved in, IMP PMID:32058960
- Hrh1 (histamine receptor H1): involved in, IEA
- Lcn10 (lipocalin 10): acts upstream of or within, IMP (happens during immune response) PMID:37392461
- Nppa (natriuretic peptide type A): acts upstream of or within, ISO
- Nppb (natriuretic peptide type B): acts upstream of or within, ISO
- Npr1 (natriuretic peptide receptor 1): involved in, IEA; ISO
- Plec (plectin): involved in, IMP PMID:26519478
- Plvap (plasmalemma vesicle associated protein): involved in, IBA
- Prkaa1 (protein kinase, AMP-activated, alpha 1 catalytic subunit): involved in, IEA; ISO
- Prkg1 (protein kinase, cGMP-dependent, type I): acts upstream of or within, ISO | involved in, IEA; ISO

Further genes annotated to more specific terms (47):
- Abcc8 (ATP-binding cassette, sub-family C member 8)
- Adm (adrenomedullin)
- Adora2a (adenosine A2a receptor)
- Akap12 (A kinase anchor protein 12)
- Amot (angiomotin)
- Angpt1 (angiopoietin 1)
- Apoe (apolipoprotein E)
- Arhgap35 (Rho GTPase activating protein 35)
- Bmp6 (bone morphogenetic protein 6)
- C2cd4a (C2 calcium-dependent domain containing 4A)
- C2cd4b (C2 calcium-dependent domain containing 4B)
- Capn1 (calpain 1)
- Ccl4 (C-C motif chemokine ligand 4)
- Ceacam1 (CEA cell adhesion molecule 1)
- Cldn5 (claudin 5)
- Ctnnbip1 (catenin beta interacting protein 1)
- Cxcr2 (C-X-C motif chemokine receptor 2)
- Ddah1 (dimethylarginine dimethylaminohydrolase 1)
- Ehf (ets homologous factor)
- Fermt2 (fermitin family member 2)
- Fgfbp3 (fibroblast growth factor binding protein 3)
- Ifnb1 (interferon beta 1, fibroblast)
- Il18 (interleukin 18)
- Nos3 (nitric oxide synthase 3, endothelial cell)
- Nr3c1 (nuclear receptor subfamily 3, group C, member 1)
- Ocln (occludin)
- Pde2a (phosphodiesterase 2A, cGMP-stimulated)
- Pde3a (phosphodiesterase 3A, cGMP inhibited)
- Ptp4a3 (protein tyrosine phosphatase 4a3)
- Ptprj (protein tyrosine phosphatase receptor type J)
- Ramp2 (receptor (calcitonin) activity modifying protein 2)
- Sbp (spermine binding protein)
- Sbpl (spermine binding protein-like)
- Sell (selectin, lymphocyte)
- Sh3gl2 (SH3-domain GRB2-like 2)
- Slit2 (slit guidance ligand 2)
- Spry1 (sprouty RTK signaling antagonist 1)
- Tacr1 (tachykinin receptor 1)
- Tacr2 (tachykinin receptor 2)
- Tgfb1 (transforming growth factor, beta 1)
- Tjp1 (tight junction protein 1)
- Tjp2 (tight junction protein 2)
- Tjp3 (tight junction protein 3)
- Trpv4 (transient receptor potential cation channel, subfamily V, member 4)
- Ucn (urocortin)
- Vegfa (vascular endothelial growth factor A)
- Zeb2 (zinc finger E-box binding homeobox 2)

Identifier: GO:0043114
Parent terms: is a vascular process in circulatory system; is a regulation of biological quality; part of blood circulation
Child terms with annotated genes: regulation of vascular permeability involved in acute inflammatory response (3); negative regulation of vascular permeability (22); positive regulation of vascular permeability (26); regulation of transport across blood-brain barrier (1); regulation of blood-brain barrier permeability (10)
